PMC6491424-41598 2019 Article 43248.nxml--PCN LPS Vs PCN Sal IRF6
Homo sapiens, Enrichr library Rummagene transcription factors

Study: PMC6491424
Set type: gene sets mined from supplementary tables of open-access papers
Resource: https://rummagene.com/

Genes (10):
- ESRRA (estrogen related receptor alpha)
- FOXF2 (forkhead box F2)
- FOXO4 (forkhead box O4)
- HNF1A (HNF1 homeobox A)
- LEF1 (lymphoid enhancer binding factor 1)
- MAZ (MYC associated zinc finger protein)
- MYOD1 (myogenic differentiation 1)
- REPIN1 (replication initiator 1)
- SP1 (Sp1 transcription factor)
- VSX2 (visual system homeobox 2)
